cholesterol catabolic process
Canis lupus familiaris, Gene Ontology annotations

The chemical reactions and pathways resulting in the breakdown of cholesterol, cholest-5-en-3 beta-ol, the principal sterol of vertebrates and the precursor of many steroids, including bile acids and steroid hormones.

Identifier: GO:0006707
Synonyms: cholesterol breakdown; cholesterol catabolism; cholesterol degradation
Parent terms: is a cholesterol metabolic process; is a sterol catabolic process; is a alcohol catabolic process
Aspect: biological process
Evidence codes: IBA biological aspect of ancestor; IEA electronic annotation

Genes annotated directly (2):
- CYP7A1 (cytochrome P450 family 7 subfamily A member 1): involved in, IEA
- CYP46A1 (cytochrome P450 family 46 subfamily A member 1): involved in, IEA; IBA
